Organism: Homo sapiens
Source: DGIdb

Targets (10):
- PIK3R1 (phosphoinositide-3-kinase regulatory subunit 1): inhibitor; ChEMBL
- PIK3CG (phosphatidylinositol-4,5-bisphosphate 3-kinase catalytic subunit gamma): inhibitor; ChEMBL, GuideToPharmacology, TTD
- PTEN (phosphatase and tensin homolog): JAX-CKB
- MTOR (mechanistic target of rapamycin kinase): inhibitor; GuideToPharmacology
- PIK3CA (phosphatidylinositol-4,5-bisphosphate 3-kinase catalytic subunit alpha): inhibitor; CIViC, ChEMBL, GuideToPharmacology, JAX-CKB
- PIK3R3 (phosphoinositide-3-kinase regulatory subunit 3): inhibitor; ChEMBL
- PIK3CD (phosphatidylinositol-4,5-bisphosphate 3-kinase catalytic subunit delta): inhibitor; ChEMBL, GuideToPharmacology
- PIK3CB (phosphatidylinositol-4,5-bisphosphate 3-kinase catalytic subunit beta): inhibitor; ChEMBL, GuideToPharmacology
- PIK3R5 (phosphoinositide-3-kinase regulatory subunit 5): inhibitor; ChEMBL
- PIK3R2 (phosphoinositide-3-kinase regulatory subunit 2): inhibitor; ChEMBL

Compound: IZORLISIB
